# PMC7616986-EMS181817-supplement-Supplemenatry_tables.pdf-47-NFIL3_NFIL3

Organism: Homo sapiens
Source: Harmonizome dataset Rummagene Transcription Factor Associations 2026
Set type: transcription factor
Association: gene-transcription factor associations from automated text-mining of biomedical literature
Measurement: association by text-mining

Genes (30):
- BAIAP2L2 (BAR/IMD domain containing adaptor protein 2 like 2)
- C1orf115 (chromosome 1 open reading frame 115)
- C1orf167 (chromosome 1 open reading frame 167)
- C1QL1 (complement C1q like 1)
- CAMK2D (calcium/calmodulin dependent protein kinase II delta)
- CLIP2 (CAP-Gly domain containing linker protein 2)
- COG3 (component of oligomeric golgi complex 3)
- CTSO (cathepsin O)
- GLS (glutaminase)
- INAFM1 (InaF motif containing 1)
- ITPRIPL2 (ITPRIP like 2)
- LPAR5 (lysophosphatidic acid receptor 5)
- MAFG (MAF bZIP transcription factor G)
- MICAL3 (microtubule associated monooxygenase, calponin and LIM domain containing 3)
- MMP1 (matrix metallopeptidase 1)
- MOGAT3 (monoacylglycerol O-acyltransferase 3)
- MROH1 (maestro heat like repeat family member 1)
- NEURL3 (neuralized E3 ubiquitin protein ligase 3)
- NHERF4 (NHERF family PDZ scaffold protein 4)
- OCEL1 (occludin/ELL domain containing 1)
- P2RX4 (purinergic receptor P2X 4)
- PWWP2B (PWWP domain containing 2B)
- RAB6A (RAB6A, member RAS oncogene family)
- RCAN1 (regulator of calcineurin 1)
- SBF2 (SET binding factor 2)
- SLCO2B1 (solute carrier organic anion transporter family member 2B1)
- TESK1 (testis associated actin remodelling kinase 1)
- TMF1 (TATA element modulatory factor 1)
- VPS18 (VPS18 core subunit of CORVET and HOPS complexes)
- WWC1 (WW and C2 domain containing 1)

Study: PMC7616986
